Organism: Rattus norvegicus
Source: PathWhiz, Enrichment Map gene sets
Note: members projected from human orthologs

Genes (7):
Gnaq, Gnb1, Hrh1, Itpr1, Nfkb1, Plcb1, Prkcb

Pathway: Thiazinamium H1-Antihistamine Action
Identifier: PW061692
